# GOBP_RESOLUTION_OF_MEIOTIC_RECOMBINATION_INTERMEDIATES

Organism: Homo sapiens
Source: MSigDB 2026.2.Hs, GO biological process

resolution of meiotic recombination intermediates

Members (18):
SHOC1, MEIOB, M1AP, HFM1, TEX11, ANKLE1, CENPS, SLX4, TOP2B, TOP2A, ERCC4, FANCM, CENPX, C1orf146, RMI1, EME2, MUS81, EME1

Exact source: GO:0000712
